Gene set: HEP3B217
Species: Homo sapiens
Database: Harmonizome dataset CCLE Cell Line Gene Expression Profiles
Description: disease: hepatocellular carcinoma (Cell Line Ontology, CLO_0003703)
Set type: cell line
Association: gene-cell line associations by differential expression of gene across cell lines
Measurement: gene expression by microarray

High expression (442):
APOA2, F7, CER1, VPS54, SPATA31H1, HORMAD2, ALB, PLEKHH2, MAS1L, GC, MYRF, MBNL3, FZD5, PAQR9, BASP1-AS1, ANGPTL8, PLIN4, SLC30A10, CHKA, DCDC2, ELOVL2, TIPE1, MAP4K4, NAT8, EAF1,
NADK2, ARID3A, ARL5B, SNORD8, AGTR1, CRYAA, KIF13A, PCSK6, NFYA, SRP9, ACKR5, HNF4A, FBN3, H19, TTLL2, SULT1C4, AHSG, APOB, ANGPTL3, LECT2, INSRR, EML4, GLUD2, SMAD5, CHRNA2,
NLRP14, WNT8A, ASGR2, VWCE, NTS, KLHL5, PROX1, MST1L, APOH, TF, SLC22A9, CDKN1C, TAS2R3, TAFA4, CTNND2, AKR1D1, SERPINA7, F11, CALR3, ONECUT1, TMEM86B, CCDC50, ASGR1, HPX, FETUB,
UBD, EGLN1, UBE2K, SHPK, CEMIP2, GOLT1A, TSN, MTTP, PPP6R3, C8G, IGDCC3, UGT2B4, SLC18B1, MBL2, ORM2, ITIH2, HJV, KNG1, PACS1, PRRG3, PLIN2, PAH, LOC100506718, ZNF281, SERPINF2,
F2, C5, RRP15, LOC389332, HPN, VNN3P, CHST13, AMDHD1, SPATS2L, TJP2, WNK1, NUP153, GDF3, GHR, TM4SF4, DPH3P1, NID1, STAB2, ORM1, AFP, FBXL21P, ADH4, SERPIND1, PLA2G12B, CPB2,
DUSP9, PROM1, CDC42EP1, C20orf181, TMPRSS6, CNGA4, GLUD1, LOC100130548, KISS1R, CKM, RTKN, ADCY10, EFNA2, BUB1B, KRTAP9-4, PC, APOC3, FGL1, RBP4, PROZ, KMT5B, C4BPA, THOC5, FGFR3, KLB,
HAL, VTN, ATP2B2, SCN9A, ORC2, APOA1, TTR, TTC38, AGMAT, WFDC9, CYP2A6, HNRNPA2B1, FAM8A1, DACT2, CCL20, MLLT1, SELENOP, RGS8, SERPINA1, DNAJC22, GGA1, INHBE, NR0B2, ZNF518A, SPATA31F2P,
ACSS3, CBX3, GPC3, FHIP1B, FYB2, TRIM10, HPD, RFC1, CA7, MIA2, AK3, ADORA2A-AS1, ZNF143, ABCC6, ZNF764, SPACA3, MMD, RS1, TM6SF2, A1CF, PDS5A, SMARCA1, TTC23L, SERPINA10, ABCF1,
PAQR8, F10, RBP5, FAM89A, SLC7A9, SERPINA5, ANO2, ENPP2, KLHL34, PRKAA2, CAPS2, LACRT, LOC90246, NR5A2, SERPINA6, SLC6A19, ARG1, PNMA8B, MAOB, TLR8, GK, CFAP73, ZP2, ALDH1A1, UGT2A3,
ARHGEF18, ADCY9, DPP3, HPYR1, AGT, CST9, BMF, SOBP, KRTAP19-3, CACFD1, ACTL6A, SEPHS2, AMBP, NAT8B, B4GALNT4, POLR2B, PKIB, PWAR5, PGPEP1, FGF14-IT1, ENAH, GGCX, DENND2B, TRIP4, DKFZP434A062,
TLE1, IREB2, FUT5, DIP2B, SELE, LALBA, SPHK2, SLC35D2, BRPF3, TRIM50, TRPV4, HAMP, PTGDR2, WDR26, TXNDC2, SULT2A1, C2, PROX2, TTYH3, RPGRIP1, FGFR4, CHST9, HABP2, C3, FGG,
DNAH10, PLD1, ZNF135, MST1, CCDC117, LRP5, ATP13A3, AHCTF1, C2orf72, C6orf163, KRT23, ONECUT3, NUP160, CEBPA, CDH20, NPC1L1, THPO, PLIN5, HCG18, GREB1, SLC4A4, OTOGL, FRAS1, PNMA3, SOX14,
KPNA2, C3orf49, REXO1, C6, FUBP3, SPATA8, SLC5A9, LINC01599, ALPK3, RAB5A, APOM, TAF11, MRPL11, TRMT11, TEX35, AMELY, ADSS2, YTHDC1, GLDC, TCIM, LINC00261, ZPLD1, PIGC, FMO1, SLC39A14,
SRP72, PECR, LINC00466, CUL4A, MEIOB, ENO3, SLC5A11, F5, PREP, SERPINF1, LOC400692, TOMM40L, C6orf118, UBA2, PNN, SPATC1, DAGLA, C8B, FGA, C11orf24, DISC1, ITPRID1, CAMSAP3, SETMAR, LILRB5,
SLC39A5, PDC, LIPC, PROC, KRTAP4-11, GPER1, SPTBN1, HNRNPK, AMT, DCHS2, CLDN17, CGNL1, NMUR1, FTCD, SLC2A2, CXADR, ZIC1, NRXN3, RBM4, LOC100507630, IRAK2, TIGIT, ATP9B, KLF17, MAN1A1,
LEAP2, MRS2, MATN3, IGHV1-2, TEKT1, AAA1, FAXDC2, IL21, PAK1IP1, MPV17L, CLEC10A, SLC30A9, RPL32P3, ENTPD5, AGXT, DHX15, SPRING1, TOM1, LCOR, CGA, MAGI1-IT1, IGLON5, ALDH8A1, ECT2, PKLR,
ALDH4A1, TSPEAR-AS2, FGB, ABAT, PZP, CRP, CAPRIN1, B3GAT1-DT, PTP4A1, ACOT12, DPEP3, PRODH2, ADH6, CACNG7, TLR8-AS1, IP6K3, PCDHA2, CYSLTR2, PRDM12, SYT12, DDX17, ASPM, IL9, SLC29A4, MEX3D,
CSHL1, GLTPD2, HIC2, SLC17A2, U2SURP, ODR4, STBD1, ABCD3, LINC02907, KDM2A, FLJ40288, PSPH, NR1H4, OR2L2, RAB8B, PLCB1, LOC100507419

Low expression (336):
WASHC3, UQCC1, RPS6KA3, CAMLG, MCTS1, CES2, TRIM62, LPIN1, DNAJC27, STRN, IFT46, CNMD, NUMBL, SPIC, MSL3, NDST2, KCND1, EMD, PURA, MYO9A, AKR7A3, PSMB10, SLC25A12, RAB22A, IYD,
MZT1, RBM23, STXBP1, LRRC39, EOLA2, IDS, GPALPP1, UVRAG, TDRD3, LEPROT, WSCD2, TSLIG3C, HAUS4, FCHSD2, CUEDC2, RPAP2, APPBP2, FUT8, LSM10, ARL3, GPR180, SSR4, CIAO2B, DIS3, COA8,
NEBL, IFI27L2, MTF1, ELOB, CIZ1, NAA10, DHRS4-AS1, RNF19B, TMEM185A, TLE3, POTEKP, ARL2BP, DCTPP1, WDR20, LAGE3, DPY30, TMEM231, LAMTOR5, CHD9, CMC4, NDUFB1, DPM3, TWSG1, H3C7, SLC25A14,
CNEP1R1, APBB3, SLC25A28, CLK4, SLC25A37, CLK3, AHCYL2, SIRT2, CDKN2D, PLP2, ZFP1, RELT, KIF3A, UXT, PLEKHA3, RUBCN, MAP3K5, INPPL1, MEGF10, TMEM187, TPT1, CCNI, BBS7, RSRP1, PARP6,
GPR32, GNB2, ITGB3BP, SLC41A3, STX12, BBS2, ADCY3, SPTLC2, LAMTOR1, MRPS31, PIBF1, PPFIA3, EFCAB7, JRKL, NDUFB8, LINC00460, RPS6KA5, PCDHGB7, LOC100507443, COMMD10, PPP1R3D, LCMT1, VPS4A, SLC25A24, ASMTL,
SPATA7, SUGT1, PRELID3A, MRPL43, UTP14C, SIDT2, IGBP1, DZANK1, NDUFA8, NDUFA1, EIF2AK2, KCNB1, PMAIP1, CCSER2, OSCP1, ENTHD1, RNASEH2B, IDH3G, CARD19, LIN7B, IFT38, NSMCE3, BABAM2, PARS2, UTS2R,
APOLD1, PLEKHM2, DCPS, ATP6V1E2, PIAS3, DLEU1, RNF113A, YIF1B, WDR13, IPO13, MAGEB18, M1AP, IK, ABCA13, PIGP, BBLN, ARMH3, SLC25A36, SAT2, GTF2B, NCK1, CDADC1, SLC9A1, PAAF1, FBXL15,
SHC4, RABAC1, CBX7, CISD2, APOO, LIPJ, TSC22D4, TRAPPC5, DRG2, MECP2, CMKLR2, CCDC127, IFT57, FAR1, HLA-DQA1, ZNF324, EEIG2, SAV1, MKRN1, RNF7, DCAF4, KIAA0319, APLN, IGLV2-14, SLC9A6,
VPS8, RPGRIP1L, TWF2, CYMP, BRD3OS, CCP110, CLSTN1, LOC100507316, CISD1, ATXN3, H1-2, BNIP3L, SPIDR, AMZ2, CTBS, NDUFB10, FBXL20, EPS15L1, HK1, DUSP28, THAP6, ETV2, LOC100287896, PFKP, MECR,
CFAP36, H2BC9, TMEM68, FAM3A, BTRC, TMEM164, GTF2F2, H3C11, IFIT5, COPS6, ELMOD3, RB1, VPS35L, CRTAP, ATP1B3, ZNF691, FTSJ1, LRP8, TMEM235, ANKDD1A, SLC25A6, EMC10, ITGB1BP1, SNHG6, COPS5,
BBS12, DELE1, PSMD9, RPS14, ATRAID, IDH3A, EFHB, RAB9BP1, PCIF1, HPS6, PLPPR2, RSPH3, SAMTOR, FAM120C, TP53RK, XYLT2, LIPA, ABHD5, ZNF654, AMZ2P1, ZFP90, RAB9B, GLIPR1L1, ARF3, PIGK,
RPP25L, CYP21A2, MOK, NKAP, NHP2, ZRSR2, FXR2, GON7, MAD2L2, CCDC51, TRNAU1AP, NSMAF, ANAPC15, AKTIP, CEP68, FLJ31356, SPRYD7, TBX18, SNX2, TMEM107, METTL26, GPR135, GABARAPL2, G6PC3, CFAP68,
DNPEP, C1orf50, SAMD8, ZNF785, CLDND1, LOC51145, WRAP73, ACTL9, SLC26A4, PSME1, USP28, LRCH1, PLN, TXNDC15, HDAC3, VCF2, POLR2J, HADHA, DBP, ACYP1, LINC00324, SP6, TEX264, SLC9A8, ALKBH2,
ASB3, GABRR1, MSTN, TMEM18, FYTTD1, ZSCAN26, WDR41, CSNK2A2, NAPG, IL7R, HIGD2A
